GO term: translation initiation factor activity
Species: Xenopus tropicalis
Database: Gene Ontology annotations
Description: Functions in the initiation of ribosome-mediated translation of mRNA into a polypeptide.
Identifier: GO:0003743
Parent terms: is a translation factor activity
Aspect: molecular function
Evidence codes: IBA biological aspect of ancestor; IEA electronic annotation; ISS sequence or structural similarity

Genes annotated directly (6):
- eif3e (eukaryotic translation initiation factor 3 subunit E): contributes to, ISS | enables, IEA
- eif2b1 (eukaryotic translation initiation factor 2B subunit alpha): contributes to, IBA
- eif3b (eukaryotic translation initiation factor 3 subunit B): enables, IEA | contributes to, IBA
- eif3i (eukaryotic translation initiation factor 3 subunit I): enables, IEA; ISS; IBA
- eif3g (eukaryotic translation initiation factor 3 subunit G): contributes to, ISS | enables, IEA; IBA
- eif3f (eukaryotic translation initiation factor 3 subunit F): enables, IEA | contributes to, IBA

Genes annotated directly: enables, IEA (6):
denr, eif1ad, eif1ax, eif3j, eif3m, eif6

Genes annotated directly: enables, IEA; IBA (16):
LOC100491668, eif4e3, mtif3, eif2d, eif4e, eif1, eif2s1, eif5, eif2a, MGC89871, eif4g2, eif1b, eif2s2, mtif2, eif4e1b, eif4e2

Genes annotated directly: contributes to, ISS; IBA | enables, IEA (6):
- eif3l (eukaryotic translation initiation factor 3 subunit L)
- eif3c (eukaryotic translation initiation factor 3 subunit C)
- eif3a (eukaryotic translation initiation factor 3 subunit A)
- eif3h (eukaryotic translation initiation factor 3 subunit H)
- eif3k (eukaryotic translation initiation factor 3 subunit K)
- eif3d (eukaryotic translation initiation factor 3 subunit D)

Genes annotated directly: enables, IBA (8):
- eif2b2 (eukaryotic translation initiation factor 2B subunit beta)
- eif2b3 (eukaryotic translation initiation factor 2B subunit gamma)
- eif2b4 (eukaryotic translation initiation factor 2B subunit delta)
- eif2b5 (eukaryotic translation initiation factor 2B subunit epsilon)
- eif2s3 (eukaryotic translation initiation factor 2 subunit gamma)
- eif4g1 (eukaryotic translation initiation factor 4 gamma, 1)
- eif4g3 (eukaryotic translation initiation factor 4 gamma, 3)
- eif5b (eukaryotic translation initiation factor 5B)
